Organism: Homo sapiens
Source: Probes & Drugs

Targets (9):
- ALDH1A1 (aldehyde dehydrogenase 1 family member A1): biochemical pActivity 5.15
- ALOX12 (arachidonate 12-lipoxygenase, 12S type): biochemical pActivity 4.6
- DNAB: biochemical pActivity 5.09
- FTL (ferritin light chain): biochemical pActivity 4.53
- GAA (alpha glucosidase): biochemical pActivity 4.55
- MAPT (microtubule associated protein tau): biochemical pActivity 4.9
- NPSR1 (neuropeptide S receptor 1): biochemical pActivity 5.3
- PTPN11 (protein tyrosine phosphatase non-receptor type 11): biochemical pActivity 5.3
- RAD51 (RAD51 recombinase): biochemical pActivity 5.56

Compound: PD226653
